Organism: Homo sapiens
Source: Enrichr library ARCHS4 TFs Coexp
Set type: genes whose expression correlates most with the named gene across public RNA-seq samples
Resource: http://amp.pharm.mssm.edu/archs4

Genes (299):
ABCC13, AC003002.6, AC005086.2, AC009963.3, AC012354.8, AC016712.1, AC022210.2, AC037459.4, AC090154.1, AC093616.4, AC110926.4, AC131263.1, ACTG1P14, AF131216.1, AFMID, ANKRD10, ANKRD44, AP000593.6, AP005901.1, APOBEC3C, AQP11, ARHGDIB, ARPC2, ASPA, ATF7IP2,
ATP6V0D2, B3GNT5, BCL11A, BRIX1, C10orf95, C16orf54, C2orf92, CA5A, CAPN11, CARD14, CARD6, CARS2, CBR4, CCDC149, CCDC163, CCL28, CCZ1B, CDK10, CFAP97D1, CFAP99, CGAS, CH17-472G23.2, CHP1, CLCC1, CMTM3,
CNTRL, COMMD8, CREB3L4, CRLF3, CROCCP2, CTC-281F24.3, CTC-559E9.6, CTD-2102P23.1, CTD-2245F17.3, CTD-2369P2.10, CTD-2521M24.4, CTD-2576F9.1, CYB561D1, DNAJC16, DOCK5, DUX4L28, EAPP, EEF1GP7, EIF4A1P4, ELOCP33, ERCC4, ETFA, ETV6, EXOC3L2, FAAP24,
FAM227B, FAM30B, FAM9B, FBXL20, FBXO43, FNBP1P1, GAB3, GANC, GFRAL, GIMAP1, GLRA1, GNL2, GPR155, GPR34, GUSBP2, GYG2P1, H3-3B, HCG4P5, HERC3, HEXD, HINFP, HMGN2P41, HSP90AB7P, IAH1, IFNGR2,
IFT74, INPP5B, INPP5D, JAK3, KANSL1L, KCNAB3, KCNK6, KIAA2012, KIR3DX1, KLK2, KRT18P41, LDHAP2, LETM1, LINC00674, LKAAEAR1, LLPH, LMAN2, LMBR1L, LPO, LRRC37A5P, LRRC63, MAP1LC3C, MAP3K5, MAPK7, MAST3,
MED12L, MED31, MEIOC, METTL13, MISFA, MKRN2OS, MLC1, MOCS3, MPV17L, MROH8, MRPL37, MRPS17P1, MSTO1, MTMR14, MTND1P8, MTND2P12, MYCBPAP, N4BP2L1, NCOR1, NDUFB7, NIM1K, NOCT, NPFFR1, NPM1P25, NPR3,
NRDE2, NRG4, ODAPH, OPA3, OPRM1, OR51J1, OR6K1P, OR7D2, OSTN, OTUD1, PAK1, PAQR7, PARP9, PDE11A, PDE12, PDE6B, PDE7A, PIGH, PIWIL1, POFUT4, POGLUT1, POLN, POU5F2, PPP1R36, PPP2R1A,
PRXL2C, PTGR2, PYHIN1, QTRT2, RAD51D, RAD54L2, RBP7, RGS1, RHOF, RILPL1, RITA1, RNF125, RNF144B, RNF222, RP1-308E4.1, RP11-1029F8.1, RP11-119H12.1, RP11-1415C14.3, RP11-1415C14.4, RP11-157L3.11, RP11-159H3.1, RP11-163E9.1, RP11-226L15.1, RP11-229P13.2, RP11-264F23.1,
RP11-318G8.2, RP11-333E13.4, RP11-362F19.2, RP11-369K16.1, RP11-466F5.6, RP11-4M23.4, RP11-534L20.4, RP11-627K11.3, RP5-859M6.1, RP5-961K14.2, RP5-988G15.1, RPL13AP17, RPL23AP31, RPL29P12, RPL3P2, RPL7P33, RPL7P51, RPL7P8, RPS26P54, RPS27P25, RPS2P46, RRN3P1, RSKR, RSRC1, RTN3P1,
SECISBP2, SEPTIN7P1, SERF1A, SH3BGRL, SHE, SIM2, SIRT5, SLC22A11, SLC35F2, SMC5, SMIM24, SNTG1, SNX14, SPATA6L, SPDYE5, SPP2, SPTY2D1, ST13P12, ST3GAL6, STAG3L3, STK17B, SUMF2, SUMO1P3, SUMO4, SYN3,
SYNJ2BP, TBX1, TEKT3, TESMIN, TFAP4, THRAP3, TIGD6, TMEM120B, TMEM248, TOPORS, TOX4, TPM3P9, TRBV30, TRGJP2, TRIM38, TSGA13, TTC9C, UBE2D4, UBOX5, UPRT, UQCC3, USP8, VOPP1, WDR37, WDR75,
WDR88, ZBTB25, ZC3HAV1, ZCWPW2, ZDHHC20P1, ZMYM6, ZNF154, ZNF184, ZNF208, ZNF28, ZNF284, ZNF345, ZNF486, ZNF552, ZNF563, ZNF570, ZNF586, ZNF595, ZNF611, ZNF615, ZNF66, ZNF662, ZNF81, ZNF835

Gene set: ZNF350 human tf ARCHS4 coexpression
